GO term: 3'-5'-DNA exonuclease activity
Species: Gallus gallus
Database: Gene Ontology annotations
Description: Catalysis of the sequential cleavage of mononucleotides from a free 3' terminus of a DNA molecule.
Identifier: GO:0008296
Synonyms: 3'-5' exodeoxyribonuclease activity; 3'-5'-exodeoxyribonuclease activity
Parent terms: is a 3'-5' exonuclease activity; is a DNA exonuclease activity, producing 5'-phosphomonoesters
Child terms with annotated genes: single-stranded DNA 3'-5' DNA exonuclease activity (3); double-stranded DNA 3'-5' DNA exonuclease activity (3)
Aspect: molecular function
Evidence codes: IBA biological aspect of ancestor; IEA electronic annotation

Genes annotated directly (1):
- TATDN1 (TatD DNase domain containing 1): enables, IBA

Genes annotated directly: enables, IEA (6):
- EXD2 (exonuclease 3'-5' domain containing 2)
- MRE11 (MRE11 homolog, double strand break repair nuclease)
- NME5 (NME/NM23 family member 5)
- NME7 (NME/NM23 family member 7)
- NME8 (NME/NM23 family member 8)
- REXO2 (RNA exonuclease 2)

Further genes annotated to more specific terms (5):
- RAD9B (RAD9 checkpoint clamp component B)
- A0A8V0WZG9
- POLG (DNA polymerase gamma, catalytic subunit)
- POLE (DNA polymerase epsilon, catalytic subunit)
- RAD9A (RAD9 checkpoint clamp component A)
